Set: MP_DECREASED_LUTEINIZING_HORMONE_LEVEL
Species: Mus musculus
Database: MSigDB 2026.2.Mm, Mammalian Phenotype Ontology
Description: lower than normal concentration of LH
Exact source: MP:0005132

Members (31):
- Sox2 (SRY (sex determining region Y)-box 2)
- Sod1 (superoxide dismutase 1, soluble)
- Clock (clock circadian regulator)
- Gnrhr (gonadotropin releasing hormone receptor)
- Nr1h3 (nuclear receptor subfamily 1, group H, member 3)
- Otx2 (orthodenticle homeobox 2)
- Irs2 (insulin receptor substrate 2)
- Crtc1 (CREB regulated transcription coactivator 1)
- Ghr (growth hormone receptor)
- Pitx2 (paired-like homeodomain transcription factor 2)
- Gnrh1 (gonadotropin releasing hormone 1)
- Prop1 (paired like homeodomain factor 1)
- Lhx3 (LIM homeobox protein 3)
- Guf1 (GUF1 homolog, GTPase)
- Pgr (progesterone receptor)
- Egr1 (early growth response 1)
- Prl (prolactin)
- Insm1 (insulinoma-associated 1)
- Chd7 (chromodomain helicase DNA binding protein 7)
- Npffr1 (neuropeptide FF receptor 1)
- Tacr2 (tachykinin receptor 2)
- Sirt1 (sirtuin 1)
- Lats1 (large tumor suppressor)
- Nupr1 (nuclear protein transcription regulator 1)
- Lhcgr (luteinizing hormone/choriogonadotropin receptor)
- Npepps (aminopeptidase puromycin sensitive)
- Tnfaip3 (tumor necrosis factor, alpha-induced protein 3)
- Gabrb1 (gamma-aminobutyric acid type A receptor subunit beta 1)
- Foxn1 (forkhead box N1)
- Cga (glycoprotein hormones, alpha subunit)
- Kiss1r (KISS1 receptor)
